hyperkeratosis
Mus musculus, Mouse Genome Informatics, Mammalian Phenotype annotations of single-gene genotypes

thickening of the horny layer of the epidermis

Identifier: MP:0001242
Synonyms: epidermal hyperkeratosis; thickened cornified layer; thickened horny layer; thickened stratum corneum; thicker cornified layer; thicker horny layer
Parent terms: is a abnormal epidermis stratum corneum morphology
Child terms with annotated genes: parakeratosis (26); orthokeratosis (15)

Genes whose perturbation gives this phenotype (84):
- Abca12 (ATP-binding cassette, sub-family A member 12): Abca12<tm1Shzu>/Abca12<tm1Shzu> PMID:18632686; Abca12<tm1Lex>/Abca12<tm1Lex> PMID:18957418; Abca12<el12>/Abca12<el12> PMID:18802465; 1 more
- Abhd5 (abhydrolase domain containing 5): Abhd5<tm1.1Rze>/Abhd5<tm1.1Rze> PMID:20023287
- Acer1 (alkaline ceramidase 1): Acer1<tm1a(EUCOMM)Wtsi>/Acer1<tm1a(EUCOMM)Wtsi> PMID:27126290
- Aloxe3 (arachidonate lipoxygenase 3): Aloxe3<tm1.2Krie>/Aloxe3<tm1.2Krie> PMID:22832496
- Ass1 (argininosuccinate synthetase 1): Ass1<fold>/Ass1<fold> PMID:20724589; Ass1<bar>/Ass1<bar> PMID:20724589; Ass1<bar>/Ass1<fold> PMID:20724589
- Atp2a2 (ATPase, Ca++ transporting, cardiac muscle, slow twitch 2): Atp2a2<tm1Ges>/Atp2a2<+> PMID:11389134
- B4galt1 (UDP-Gal:betaGlcNAc beta 1,4- galactosyltransferase, polypeptide 1): B4galt1<tm1Yiw>/B4galt1<tm1Yiw> PMID:9155011
- Card14 (caspase recruitment domain family, member 14): Card14<em9Lutzy>/Card14<+> PMID:29689250; Card14<em1Maak>/Card14<em1Maak> PMID:39159782; Card14<em1Maak>/Card14<+> PMID:39159782
- Cbs (cystathionine beta-synthase): Cbs<tm1Unc>/Cbs<tm1Unc> PMID:15386278
- Cdsn (corneodesmosin): Cdsn<tm1Mmat>/Cdsn<tm1Mmat> PMID:18436651
- Cers3 (ceramide synthase 3): Cers3<tm1.1Rsnd>/Cers3<tm1.1Rsnd> PMID:22038835
- Ces2f (carboxylesterase 2F): Ces2f<mpc200H>/Ces2f<mpc200H> PMID:27534441
- Cldn1 (claudin 1): Cldn1<tm1Sts>/Cldn1<tm1Sts> PMID:11889141
- Col17a1 (collagen, type XVII, alpha 1): Col17a1<tm1Tiin>/Col17a1<tm1Tiin> PMID:25310407
- Cst6 (cystatin E/M): Cst6<ichq>/Cst6<+> PMID:9212754
- Ctsl (cathepsin L): Ctsl<tm1Cptr>/Ctsl<tm1Cptr> PMID:11023992
- Cyp7a1 (cytochrome P450, family 7, subfamily a, polypeptide 1): Cyp7a1<tm1Rus>/Cyp7a1<tm1Rus> PMID:8663429
- Dsc1 (desmocollin 1): Dsc1<tm1Dga>/Dsc1<tm1Dga> PMID:11714727
- Dsg4 (desmoglein 4): Dsg4<lah-J>/Dsg4<lah-J> PMID:10839719; Dsg4<lah>/Dsg4<lah> PMID:8752833
- Ebp (EBP cholestenol delta-isomerase): Ebp<Td-ho>/Ebp<+> PMID:9250864
- Ercc2 (excision repair cross-complementing rodent repair deficiency, complementation group 2): Ercc2<tm1Jhjh>/Ercc2<tm2(ERCC2)Jhjh> PMID:9651581; Ercc2<tm2(ERCC2)Jhjh>/Ercc2<tm2(ERCC2)Jhjh> PMID:17020410
- exf (exfoliative): exf/exf PMID:131843
- Flg (filaggrin): Flg<ft>/Flg<ft> PMID:11121144; Flg<tm1Amag>/Flg<tm1Amag> PMID:22409988; Flg<ft>/Flg<ft> PMID:23844115
- Fst (follistatin): Fst<tm1Zuk>/Fst<tm1Zuk> PMID:7885475
- Gba1 (glucosylceramidase beta 1): Gba1<tm1Rlp>/Gba1<tm1Rlp> PMID:11994410; Gba1<tm1Rlp>/Gba1<tm1Rlp> PMID:9482915; Gba1<tm2Rlp>/Gba1<tm2Rlp> PMID:9482915
- Gjb6 (gap junction protein, beta 6): Gjb6<tm2.2Kwi>/Gjb6<tm2.2Kwi> PMID:24685692
- Gk5 (glycerol kinase 5): Gk5<m1Btlr>/Gk5<m1Btlr> PMID:28607088
- Gpx8 (glutathione peroxidase 8 (putative)): Gpx8<tm1Lex>/Gpx8<tm1Lex>
- Grhl1 (grainyhead like transcription factor 1): Grhl1<tm1Jane>/Grhl1<tm1Jane> PMID:18288204
- Gsdma3 (gasdermin A3): Gsdma3<Rim3>/Gsdma3<Rim3> PMID:9434940; Gsdma3<Rim3>/Gsdma3<+> PMID:9434940
- Hells (helicase, lymphoid specific): Hells<tm1Rarc>/Hells<tm1Rarc> PMID:15105378
- Hr (Hr, lysine demethylase and nuclear receptor corepressor): Hr<hr>/Hr<hr> PMID:21020475; Hr<rhsl>/Hr<rhsl> PMID:15955095; Hr<USP>/Hr<USP> PMID:15665986; 1 more
- Ikbkg (inhibitor of kappaB kinase gamma): Ikbkg<tm1Mka>/Ikbkg<+> PMID:10911991; Ikbkg<tm1.1Dwat>/Ikbkg<+> PMID:23871670
- Il36rn (interleukin 36 receptor antagonist): Il36rn<tm1Kopf>/Il36rn<tm1Kopf> PMID:23064362
- Itgb2 (integrin beta 2): Itgb2<tm1Bay>/Itgb2<tm2Bay> PMID:12819024
- Itpa (inosine triphosphatase (nucleoside triphosphate pyrophosphatase)): Itpa<tm1Skmi>/Itpa<tm1Skmi> PMID:19498443
- Keap1 (kelch-like ECH-associated protein 1): Keap1<tm1Mym>/Keap1<tm1Mym> PMID:14517554
- Klk11 (kallikrein related-peptidase 11): Klk11<em1Zlin>/Klk11<em1Zlin> PMID:36689511
- Krt1 (keratin 1): Krt1<Mhdadsk12>/Krt1<+> PMID:16528356
- Krt10 (keratin 10): Krt10<tm1Tmm>/Krt10<tm1Tmm> PMID:8603923; Krt10<tm1Tmm>/Krt10<+> PMID:8603923
- Krt16 (keratin 16): Krt16<tm1(KOMP)Vlcg>/Krt16<tm1(KOMP)Vlcg> PMID:22336941
- Krt2 (keratin 2): Krt2<tm1a(KOMP)Wtsi>/Krt2<tm1a(KOMP)Wtsi> PMID:24751727
- Krt36 (keratin 36): Krt36<tm1Hpt>/Krt36<tm1Hpt>
- Krt76 (keratin 76): Krt76<tm1a(KOMP)Wtsi>/Krt76<tm1a(KOMP)Wtsi> PMID:25340873
- Krt9 (keratin 9): Krt9<tm1(KOMP)Vlcg>/Krt9<tm1(KOMP)Vlcg> PMID:23962810
- Lbr (lamin B receptor): Lbr<Gt(XE569)Byg>/Lbr<Gt(XE569)Byg> PMID:18621876
- Lmna (lamin A): Lmna<tm2Stw>/Lmna<tm2Stw> PMID:12748643
- Lrig1 (leucine-rich repeats and immunoglobulin-like domains 1): Lrig1<tm1Ita>/Lrig1<tm1Ita> PMID:12067728; Lrig1<tm1a(EUCOMM)Wtsi>/Lrig1<tm1a(EUCOMM)Wtsi> PMID:24652767
- Lrrc8a (leucine rich repeat containing 8A VRAC subunit A): Lrrc8a<tm1.1Geha>/Lrrc8a<tm1.1Geha> PMID:24752297
- Ly6a (lymphocyte antigen 6 family member A): Ly6a<tm2(RUNX1)Grau>/Ly6a<+> PMID:15477599
- Mpzl3 (myelin protein zero-like 3): Mpzl3<ruf>/Mpzl3<ruf>; Mpzl3<tm1(KOMP)Mbp>/Mpzl3<tm1(KOMP)Mbp> PMID:24531688
- Mta2 (metastasis-associated gene family, member 2): Mta2<tm1.1Yzha>/Mta2<tm1.1Yzha> PMID:18353770
- Neu1 (neuraminidase 1): Neu1<tm1Adz>/Neu1<tm1Adz> PMID:12023988
- Nfkbia (nuclear factor of kappa light polypeptide gene enhancer in B cells inhibitor, alpha): Nfkbia<tm1Stw>/Nfkbia<tm1Stw> PMID:8628301
- Nfkbiz (nuclear factor of kappa light polypeptide gene enhancer in B cells inhibitor, zeta): Nfkbiz<tm1Mamo>/Nfkbiz<tm1Mamo> PMID:15491998
- Nipal4 (NIPA-like domain containing 4): Nipal4<tm1Akih>/Nipal4<tm1Akih> PMID:29174370
- Noa (Naruto Otsuka atrichia): Noa/Noa<+>
- Nsdhl (NAD(P) dependent steroid dehydrogenase-like): Nsdhl<Bpa-1H>/Nsdhl<+> PMID:6682087; Nsdhl<Bpa-8H>/Nsdhl<+> PMID:14567972; Nsdhl<Bpa-7H>/Nsdhl<+> PMID:14567972; 3 more
- Pnpla1 (patatin-like phospholipase domain containing 1): Pnpla1<tm1.1Fpwr>/Pnpla1<tm1.1Fpwr> PMID:27751867; Pnpla1<tm1a(KOMP)Wtsi>/Pnpla1<tm1a(KOMP)Wtsi> PMID:28369476
- Pou3f2 (POU domain, class 3, transcription factor 2): Pou3f2<tm1Rsd>/Pou3f2<tm1Rsd> PMID:8543156
- Ppp1r13l (protein phosphatase 1, regulatory subunit 13 like): Ppp1r13l<woe2>/Ppp1r13l<woe2> PMID:22928477
- Psmb10 (proteasome (prosome, macropain) subunit, beta type 10): Psmb10<Tub6>/Psmb10<Tub6> PMID:29654304
- Pstpip2 (proline-serine-threonine phosphatase-interacting protein 2): Pstpip2<Lupo>/Pstpip2<Lupo> PMID:16397132
- Pthlh (parathyroid hormone-like peptide): Pthlh<tm2Ack>/Pthlh<tm2Ack> PMID:19091948
- Relb (Relb proto-oncogene, NFKB subunit): Relb<Tg(H2-K1/GH1)106Bri>/Relb<Tg(H2-K1/GH1)106Bri> PMID:1443055; Relb<tm1Brv>/Relb<tm1Brv> PMID:10940923
- Rhbdf2 (rhomboid 5 homolog 2): Rhbdf2<cub>/Rhbdf2<cub> PMID:28655741; Rhbdf2<em2Mvw>/Rhbdf2<em2Mvw> PMID:28655741; Rhbdf2<cub>/Rhbdf2<cub> PMID:29116018
- Scd1 (stearoyl-Coenzyme A desaturase 1): Scd1<ab>/Scd1<ab> PMID:17738154; Scd1<ab-J>/Scd1<ab-J> PMID:10854228
- Scd2 (stearoyl-Coenzyme A desaturase 2): Scd2<tm1Myz>/Scd2<tm1Myz> PMID:16118274
- Scg5 (secretogranin V): Scg5<tm1Led>/Scg5<tm1Led> PMID:10089884
- seb (seborrheic dermatitis): seb/seb PMID:2961926
- Sharpin (SHANK-associated RH domain interacting protein): Sharpin<cpdm>/Sharpin<cpdm> PMID:8362989
- Slc27a4 (solute carrier family 27 (fatty acid transporter), member 4): Slc27a4<tm1Wsr>/Slc27a4<tm1Wsr> PMID:12821645; Slc27a4<tm1.1Wsr>/Slc27a4<tm1.1Wsr> PMID:16354193; Slc27a4<tm1.1Wsr>/Slc27a4<tm1.1Wsr> PMID:12821645; 1 more
- Slurp2 (secreted Ly6/Plaur domain containing 2): Slurp2<tm1Lex>/Slurp2<tm1Lex> PMID:26967477; Slurp2<tm1.1Sgy>/Slurp2<tm1.1Sgy> PMID:26967477
- Snap29 (synaptosomal-associated protein 29): Snap29<tm1b(EUCOMM)Wtsi>/Snap29<tm1b(EUCOMM)Wtsi> PMID:26747696
- snthr: snthr/snthr PMID:15541636
- snthr2: snthr2/snthr2 PMID:15541636
- Spink5 (serine peptidase inhibitor, Kazal type 5): Spink5<tm1Drh>/Spink5<tm1Drh> PMID:15590704; Spink5<tm1Hov>/Spink5<tm1Hov> PMID:15619623
- Sqstm1 (sequestosome 1): Sqstm1<em1Kmts>/Sqstm1<+> PMID:37306101
- St14 (suppression of tumorigenicity 14 (colon carcinoma)): St14<tm2Bug>/St14<tm2Bug> PMID:14638864; St14<tm1Bug>/St14<tm1Bug> PMID:14638864
- Tbk1 (TANK-binding kinase 1): Tbk1<tm1.1Lex>/Tbk1<tm1.1Lex> PMID:20651301
- Tgm1 (transglutaminase 1, K polypeptide): Tgm1<tm1Kfyn>/Tgm1<tm1Kfyn> PMID:9448282
- Ttc7 (tetratricopeptide repeat domain 7): Ttc7<hea>/Ttc7<hea> PMID:15155459; Ttc7<fsn>/Ttc7<fsn>; Ttc7<fsn-Jic>/Ttc7<fsn-Jic> PMID:16093647
- Twist2 (twist basic helix-loop-helix transcription factor 2): Twist2<tm1(cre)Dor>/Twist2<tm1(cre)Dor> PMID:12553906
- Zdhhc13 (zinc finger, DHHC domain containing 13): Zdhhc13<skc4>/Zdhhc13<skc4> PMID:20548961

Further genes annotated to more specific terms (11):
Chuk, Dgat2, Foxp3, Il1rn, Jag2, Klf4, Lamc2, Pkp3, Ripk4, Sav1, Tmem79
